PMC7553275-ppat.1008851.s008.xlsx-UP EAEC Genes overlap-Unique To Jejunum
Homo sapiens, Enrichr library Rummagene signatures

Study: PMC7553275
Set type: gene sets mined from supplementary tables of open-access papers
Resource: https://rummagene.com/

Labelled up (75):
BAIAP2L2 GRPEL2 DUSP10 CD70 ARL8A PIAS4 KISS1R USP38 CDC42EP5 DCAF15 WNT10A HSPA1A NLRC5 AHRR NHERF2 BMF UBALD1 LMO7 PLAU TGFB1I1 SMURF2 NCEH1 BBC3 CLK3 HES5
VSTM2L SLC5A3 LTB LRRN4 PRRX2 WNT7B OTUB2 TFAP2A NDEL1 KRT16 PCDH9 RNF126 GNAI1 FOXQ1 CDKN1B RBM15 CARS1 HSF1 YARS1 PHGDH GRAMD1A PRSS3 CRABP2 SOS1 SPOCD1
SHMT2 PRSS1 SFN INAFM1 EHF PRSS2 HMGA1 CLIC1 BAG4 SUDS3 MTHFD2 MSI2 SYNGR2 PICK1 DAPK3 LIMK2 NELFA SNRPB HSF2 GPSM3 PRSS3P2 TCIM TJAP1 BTG2 AQP5
